# methylammonium transport

Organism: Rattus norvegicus
Source: Gene Ontology annotations
Aspect: biological process
Evidence codes: IDA direct assay; ISO sequence orthology

The directed movement of methylammonium into, out of or within a cell, or between cells, by means of some agent such as a transporter or pore.

Genes annotated directly (1):
- Aqp8 (aquaporin 8): involved in, IDA PMID:15948717; IDA PMID:15988592; ISO

Further genes annotated to more specific terms (1):
Rhag

Identifier: GO:0015843
Parent terms: is a amine transport; is a one-carbon compound transport
Child terms with annotated genes: methylammonium transmembrane transport (2)
